enlarged otoliths
Mus musculus (genes given as human orthologs), Harmonizome dataset MPO Gene-Phenotype Associations

increased average size of the crystalline calciferous particles adhering to the otolithic membrane (Mammalian Phenotype Ontology, MP_0003143)

Link: http://www.informatics.jax.org/searches/Phat.cgi?id=MP:0003143
Set type: phenotype
Association: gene-phenotype associations from phenotyping studies of knockout mice
Measurement: association by various assays depending on phenotype

Genes (8):
ATG4B, ATG5, KIT, OC90, PCDH15, S1PR2, SLC26A4, TECTA
